microRNA set: mitochondrion (GO:0005739) (part 2 of 2)
Species: Homo sapiens
Database: miEAA, GO Annotations indirect mature

microRNAs, continued:
hsa-miR-3942-5p, hsa-miR-6760-3p, hsa-miR-6077, hsa-miR-302c-5p, hsa-miR-6875-5p, hsa-miR-4704-5p, hsa-miR-6783-3p, hsa-miR-6836-5p, hsa-miR-324-5p, hsa-miR-450a-2-3p, hsa-miR-548j-3p, hsa-miR-1207-3p, hsa-miR-6726-5p, hsa-miR-130b-3p, hsa-miR-518e-3p, hsa-miR-1305, hsa-miR-4639-3p, hsa-miR-24-3p, hsa-miR-550a-3-5p, hsa-miR-1233-5p, hsa-miR-2116-5p, hsa-miR-5591-5p, hsa-miR-937-5p, hsa-miR-645, hsa-miR-4668-3p,
hsa-miR-6854-5p, hsa-miR-7114-5p, hsa-miR-7706, hsa-miR-4681, hsa-miR-4667-5p, hsa-miR-5695, hsa-miR-3606-3p, hsa-miR-590-5p, hsa-miR-4649-3p, hsa-miR-190a-3p, hsa-miR-3617-5p, hsa-miR-4771, hsa-miR-4661-5p, hsa-miR-6750-5p, hsa-miR-3162-5p, hsa-miR-4492, hsa-miR-6072, hsa-miR-769-5p, hsa-miR-15b-3p, hsa-miR-5002-5p, hsa-miR-515-5p, hsa-miR-7151-3p, hsa-miR-7703, hsa-miR-3689c, hsa-miR-4674,
hsa-miR-423-3p, hsa-miR-1287-3p, hsa-miR-6870-3p, hsa-miR-20b-5p, hsa-miR-4799-5p, hsa-miR-6769a-3p, hsa-miR-5692b, hsa-miR-107, hsa-miR-887-5p, hsa-miR-3162-3p, hsa-miR-6795-3p, hsa-miR-5707, hsa-miR-4725-3p, hsa-miR-492, hsa-miR-651-3p, hsa-miR-8089, hsa-miR-3612, hsa-miR-4265, hsa-miR-6834-5p, hsa-miR-6873-3p, hsa-miR-30b-5p, hsa-miR-4443, hsa-miR-516a-5p, hsa-miR-2682-5p, hsa-miR-1285-5p,
hsa-miR-4768-3p, hsa-miR-3650, hsa-miR-567, hsa-miR-3618, hsa-miR-342-5p, hsa-miR-4472, hsa-miR-4453, hsa-miR-5587-5p, hsa-miR-1237-5p, hsa-miR-6758-3p, hsa-miR-3912-5p, hsa-miR-587, hsa-miR-7973, hsa-miR-6772-3p, hsa-miR-4761-3p, hsa-miR-3124-3p, hsa-miR-98-3p, hsa-miR-448, hsa-miR-4321, hsa-miR-6069, hsa-miR-668-5p, hsa-miR-4434, hsa-miR-4296, hsa-miR-4760-3p, hsa-miR-362-5p,
hsa-miR-6133, hsa-miR-1253, hsa-miR-7113-3p, hsa-miR-500a-5p, hsa-miR-4728-3p, hsa-miR-6090, hsa-miR-103a-2-5p, hsa-miR-6806-5p, hsa-miR-4732-3p, hsa-miR-338-3p, hsa-miR-6078, hsa-let-7f-1-3p, hsa-miR-4703-5p, hsa-miR-4685-5p, hsa-miR-216b-5p, hsa-miR-603, hsa-miR-1257, hsa-miR-6808-3p, hsa-miR-15a-5p, hsa-miR-296-5p, hsa-miR-489-3p, hsa-miR-6733-5p, hsa-miR-4667-3p, hsa-miR-5186, hsa-miR-3691-5p,
hsa-miR-3679-5p, hsa-miR-6810-3p, hsa-miR-3907, hsa-miR-3120-5p, hsa-miR-8070, hsa-miR-363-3p, hsa-miR-6754-5p, hsa-miR-494-5p, hsa-miR-196a-5p, hsa-miR-555, hsa-miR-5093, hsa-miR-6716-5p, hsa-miR-548e-5p, hsa-miR-548j-5p, hsa-miR-3916, hsa-miR-513a-5p, hsa-miR-6743-3p, hsa-miR-2276-3p, hsa-miR-449c-3p, hsa-miR-589-3p, hsa-miR-362-3p, hsa-miR-548ad-3p, hsa-miR-6852-3p, hsa-miR-5683, hsa-miR-374a-3p,
hsa-miR-4531, hsa-miR-4726-5p, hsa-miR-584-5p, hsa-miR-548ay-3p, hsa-miR-4458, hsa-miR-3928-3p, hsa-miR-6125, hsa-miR-185-3p, hsa-miR-135a-5p, hsa-miR-592, hsa-miR-1178-3p, hsa-miR-204-5p, hsa-miR-6818-5p, hsa-miR-3675-3p, hsa-miR-7855-5p, hsa-miR-8062, hsa-miR-5583-3p, hsa-miR-221-5p, hsa-miR-4482-3p, hsa-miR-875-3p, hsa-miR-3690, hsa-miR-614, hsa-miR-4254, hsa-miR-337-5p, hsa-miR-1276,
hsa-miR-5687, hsa-miR-1262, hsa-miR-139-5p, hsa-miR-4790-3p, hsa-miR-128-1-5p, hsa-miR-664a-3p, hsa-miR-6852-5p, hsa-miR-575, hsa-miR-770-5p, hsa-miR-34a-3p, hsa-miR-138-5p, hsa-miR-6811-5p, hsa-miR-520a-5p, hsa-miR-6796-5p, hsa-miR-6869-3p, hsa-miR-568, hsa-miR-4709-5p, hsa-miR-6859-3p, hsa-miR-326, hsa-miR-640, hsa-miR-4653-3p, hsa-miR-7-2-3p, hsa-miR-2115-3p, hsa-miR-197-3p, hsa-miR-323a-3p,
hsa-let-7a-3p, hsa-miR-93-3p, hsa-miR-5579-5p, hsa-miR-4281, hsa-miR-383-3p, hsa-miR-1908-5p, hsa-miR-4306, hsa-miR-4322, hsa-miR-485-5p, hsa-miR-562, hsa-miR-527, hsa-miR-6732-5p, hsa-miR-7159-3p, hsa-miR-7158-3p, hsa-miR-4678, hsa-miR-4633-3p, hsa-miR-5195-5p, hsa-miR-302a-5p, hsa-miR-4424, hsa-miR-1-3p, hsa-miR-548ax, hsa-miR-141-5p, hsa-miR-19a-5p, hsa-miR-6822-5p, hsa-miR-4327,
hsa-miR-5696, hsa-miR-3689a-5p, hsa-miR-4800-5p, hsa-miR-24-1-5p, hsa-miR-761, hsa-miR-210-3p, hsa-miR-130b-5p, hsa-miR-661, hsa-miR-557, hsa-miR-1231, hsa-miR-891b, hsa-miR-4652-3p, hsa-miR-6875-3p, hsa-miR-6833-3p, hsa-miR-218-2-3p, hsa-miR-5571-3p, hsa-miR-96-3p, hsa-miR-6796-3p, hsa-miR-28-3p, hsa-miR-1208, hsa-miR-5193, hsa-miR-5689, hsa-miR-629-3p, hsa-miR-145-5p, hsa-miR-5011-3p,
hsa-miR-133a-3p, hsa-miR-6754-3p, hsa-miR-548a-3p, hsa-miR-3120-3p, hsa-miR-4662a-3p, hsa-miR-6851-3p, hsa-miR-509-5p, hsa-miR-378f, hsa-miR-105-5p, hsa-miR-4724-5p, hsa-miR-4513, hsa-miR-4640-3p, hsa-miR-4474-3p, hsa-miR-655-3p, hsa-miR-133a-5p, hsa-miR-425-3p, hsa-miR-372-3p, hsa-miR-3944-5p, hsa-miR-4490, hsa-miR-1303, hsa-miR-3064-3p, hsa-miR-218-1-3p, hsa-miR-8075, hsa-miR-1468-5p, hsa-miR-548ae-5p,
hsa-miR-654-3p, hsa-miR-3123, hsa-miR-4634, hsa-miR-3654, hsa-miR-6760-5p, hsa-let-7i-5p, hsa-miR-4728-5p, hsa-miR-4311, hsa-miR-338-5p, hsa-miR-3184-3p, hsa-miR-652-3p, hsa-miR-1236-5p, hsa-miR-6773-5p, hsa-miR-6511b-5p, hsa-miR-4279, hsa-let-7d-5p, hsa-miR-3198, hsa-miR-199b-5p, hsa-miR-7162-3p, hsa-miR-525-5p, hsa-miR-23c, hsa-miR-4478, hsa-miR-519a-3p, hsa-miR-6747-3p, hsa-miR-4705,
hsa-miR-1233-3p, hsa-miR-520f-3p, hsa-miR-4695-3p, hsa-miR-6828-5p, hsa-miR-766-3p, hsa-miR-6800-3p, hsa-miR-4742-5p, hsa-miR-4663, hsa-miR-550b-2-5p, hsa-miR-3677-5p, hsa-miR-6080, hsa-miR-196b-3p, hsa-miR-518f-3p, hsa-miR-24-2-5p, hsa-miR-450a-1-3p, hsa-miR-1272, hsa-miR-517b-3p, hsa-miR-4290, hsa-miR-1245a, hsa-miR-367-3p, hsa-miR-5007-3p, hsa-miR-6780b-5p, hsa-miR-487b-3p, hsa-miR-491-5p, hsa-miR-127-5p,
hsa-miR-6741-5p, hsa-miR-486-3p, hsa-miR-2355-3p, hsa-miR-3156-5p, hsa-miR-493-5p, hsa-miR-6845-3p, hsa-miR-433-3p, hsa-miR-4330, hsa-miR-4679, hsa-miR-331-5p, hsa-miR-499b-5p, hsa-miR-519a-5p, hsa-miR-520d-5p, hsa-miR-371a-5p, hsa-miR-4669, hsa-miR-142-5p, hsa-miR-219a-2-3p, hsa-miR-370-3p, hsa-miR-572, hsa-miR-181b-5p, hsa-miR-4690-3p, hsa-miR-5008-5p, hsa-miR-378b, hsa-miR-519c-3p, hsa-miR-3934-3p,
hsa-miR-6818-3p, hsa-miR-6734-3p, hsa-miR-221-3p, hsa-miR-146a-3p, hsa-miR-377-5p, hsa-miR-3199, hsa-miR-548as-3p, hsa-miR-32-5p, hsa-miR-8057, hsa-miR-7156-5p, hsa-miR-622, hsa-miR-7977, hsa-miR-4722-5p, hsa-miR-4999-5p, hsa-miR-1343-5p, hsa-miR-5590-3p, hsa-let-7c-5p, hsa-miR-4441, hsa-miR-6790-5p, hsa-miR-4487, hsa-miR-1292-5p, hsa-miR-4251, hsa-miR-1244, hsa-miR-517a-3p, hsa-miR-3196,
hsa-miR-1273h-5p, hsa-miR-6788-3p, hsa-miR-124-3p, hsa-miR-4308, hsa-miR-4448, hsa-miR-6827-3p, hsa-miR-514b-3p, hsa-miR-124-5p, hsa-miR-488-5p, hsa-miR-520c-5p, hsa-miR-4703-3p, hsa-miR-4261, hsa-miR-4696, hsa-miR-4267, hsa-miR-198, hsa-miR-504-3p, hsa-miR-34c-3p, hsa-miR-136-3p, hsa-miR-3692-3p, hsa-miR-6803-5p, hsa-miR-204-3p, hsa-miR-7111-5p, hsa-miR-6726-3p, hsa-miR-7108-5p, hsa-miR-4514,
hsa-miR-6805-5p, hsa-miR-4436a, hsa-miR-5191, hsa-miR-4326, hsa-miR-150-5p, hsa-miR-4439, hsa-miR-554, hsa-miR-149-5p, hsa-miR-7109-3p, hsa-miR-4729, hsa-miR-5690, hsa-miR-3616-5p, hsa-miR-3188, hsa-miR-4289, hsa-miR-6862-3p, hsa-miR-323a-5p, hsa-miR-4529-3p, hsa-miR-520b-3p, hsa-miR-5697, hsa-miR-636, hsa-miR-6827-5p, hsa-miR-212-3p, hsa-miR-3129-3p, hsa-miR-3945, hsa-miR-4707-3p,
hsa-miR-6836-3p, hsa-miR-4314, hsa-miR-6755-3p, hsa-miR-6801-3p, hsa-miR-1307-3p, hsa-miR-8056, hsa-miR-548f-5p, hsa-miR-6511a-5p, hsa-miR-17-3p, hsa-miR-4286, hsa-miR-551b-5p, hsa-miR-4747-3p, hsa-miR-329-3p, hsa-miR-6165, hsa-miR-4755-3p, hsa-miR-6872-3p, hsa-miR-4329, hsa-miR-6765-5p, hsa-miR-3657, hsa-miR-200c-3p, hsa-miR-5586-3p, hsa-miR-6759-3p, hsa-miR-6082, hsa-miR-6748-5p, hsa-miR-548n,
hsa-miR-764, hsa-miR-6738-3p, hsa-miR-7853-5p, hsa-miR-541-3p, hsa-miR-5582-3p, hsa-miR-6084, hsa-miR-4657, hsa-miR-199b-3p, hsa-let-7g-5p, hsa-miR-6769b-5p, hsa-miR-5004-5p, hsa-miR-4759, hsa-miR-9-5p, hsa-miR-4740-3p, hsa-miR-6819-5p, hsa-miR-497-3p, hsa-miR-4324, hsa-miR-4506, hsa-miR-663a, hsa-miR-4795-3p, hsa-miR-21-5p, hsa-miR-652-5p, hsa-miR-4649-5p, hsa-miR-548c-5p, hsa-miR-1287-5p,
hsa-miR-523-3p, hsa-miR-650, hsa-miR-6732-3p, hsa-miR-302b-3p, hsa-miR-4693-5p, hsa-miR-6744-3p, hsa-miR-8079, hsa-miR-889-5p, hsa-miR-2114-3p, hsa-miR-539-3p, hsa-miR-4632-5p, hsa-miR-623, hsa-miR-1180-5p, hsa-miR-4666a-5p, hsa-miR-135b-5p, hsa-miR-3925-5p, hsa-miR-4668-5p, hsa-miR-675-5p, hsa-miR-190a-5p, hsa-miR-6774-5p, hsa-miR-6509-3p, hsa-miR-340-5p, hsa-miR-4783-3p, hsa-miR-3117-3p, hsa-miR-212-5p,
hsa-miR-6795-5p, hsa-miR-6810-5p, hsa-miR-5000-5p, hsa-miR-297, hsa-miR-378a-3p, hsa-miR-6821-5p, hsa-miR-548ar-3p, hsa-miR-5089-5p, hsa-miR-31-5p, hsa-miR-3614-3p, hsa-miR-4655-5p, hsa-miR-6515-3p, hsa-miR-607, hsa-miR-184, hsa-miR-6895-3p, hsa-miR-4707-5p, hsa-miR-6134, hsa-miR-183-3p, hsa-miR-193a-3p, hsa-miR-1827, hsa-miR-5703, hsa-miR-1185-2-3p, hsa-miR-4804-3p, hsa-miR-4420, hsa-miR-5691,
hsa-miR-4280, hsa-miR-3909, hsa-miR-33a-5p, hsa-miR-514a-3p, hsa-miR-3927-3p, hsa-miR-4271, hsa-miR-3620-5p, hsa-miR-4766-3p, hsa-miR-4710, hsa-miR-4638-3p, hsa-miR-585-5p, hsa-miR-6830-3p, hsa-miR-144-3p, hsa-miR-5571-5p, hsa-miR-3173-3p, hsa-miR-367-5p, hsa-miR-376a-3p, hsa-miR-6791-5p, hsa-miR-3911, hsa-miR-2277-3p, hsa-miR-499b-3p, hsa-miR-6784-3p, hsa-miR-320b, hsa-miR-188-3p, hsa-miR-181a-3p,
hsa-miR-744-5p, hsa-let-7e-3p, hsa-miR-429, hsa-miR-378g, hsa-miR-150-3p, hsa-miR-195-3p, hsa-miR-3166, hsa-miR-346, hsa-miR-486-5p, hsa-miR-6721-5p, hsa-miR-1469, hsa-miR-151a-3p, hsa-miR-8081, hsa-miR-6730-3p, hsa-miR-3975, hsa-miR-27b-3p, hsa-miR-660-5p, hsa-miR-582-3p, hsa-miR-3193, hsa-miR-940, hsa-miR-8055, hsa-miR-6744-5p, hsa-miR-6815-5p, hsa-miR-191-3p, hsa-miR-6858-3p,
hsa-miR-5092, hsa-miR-193a-5p, hsa-miR-4432, hsa-miR-632, hsa-miR-26b-3p, hsa-miR-134-3p, hsa-miR-4664-5p, hsa-let-7e-5p, hsa-miR-708-3p, hsa-miR-6806-3p, hsa-miR-143-5p, hsa-miR-337-3p, hsa-miR-494-3p, hsa-miR-3689d, hsa-miR-548d-5p, hsa-miR-6720-3p, hsa-miR-3141, hsa-miR-6511a-3p, hsa-miR-4677-5p, hsa-miR-4721, hsa-miR-6833-5p, hsa-miR-1225-5p, hsa-miR-619-5p, hsa-miR-4743-3p, hsa-miR-6837-3p,
hsa-miR-548av-3p, hsa-miR-4752, hsa-miR-7152-3p, hsa-miR-611, hsa-miR-152-5p, hsa-miR-330-3p, hsa-miR-545-3p, hsa-miR-27a-5p, hsa-miR-548ap-5p, hsa-miR-3960, hsa-miR-2682-3p, hsa-miR-5585-5p, hsa-miR-580-5p, hsa-miR-6742-5p, hsa-miR-6780b-3p, hsa-miR-208a-5p, hsa-miR-3176, hsa-miR-541-5p, hsa-miR-6771-3p, hsa-miR-6873-5p, hsa-miR-4436b-5p, hsa-miR-6731-5p, hsa-miR-6867-3p, hsa-miR-4785, hsa-miR-6777-3p,
hsa-miR-4780, hsa-miR-620, hsa-miR-4526, hsa-miR-6782-3p, hsa-miR-6894-5p, hsa-miR-3127-3p, hsa-miR-4730, hsa-miR-8052, hsa-miR-302e, hsa-miR-500b-3p, hsa-miR-675-3p, hsa-miR-1324, hsa-miR-6799-3p, hsa-miR-99a-3p, hsa-miR-130a-5p, hsa-miR-6079, hsa-miR-4723-3p, hsa-miR-6089, hsa-miR-6856-5p, hsa-miR-135b-3p, hsa-miR-942-5p, hsa-miR-3614-5p, hsa-miR-4648, hsa-miR-6862-5p, hsa-miR-4328,
hsa-miR-3679-3p, hsa-miR-593-3p, hsa-miR-501-3p, hsa-miR-3666, hsa-miR-5706, hsa-miR-5583-5p, hsa-miR-182-3p, hsa-miR-4684-5p, hsa-miR-548am-3p, hsa-miR-3167, hsa-miR-7976, hsa-miR-3135b, hsa-miR-1972, hsa-miR-643, hsa-miR-561-3p, hsa-let-7f-2-3p, hsa-miR-3177-5p, hsa-miR-532-3p, hsa-miR-3118, hsa-miR-573, hsa-miR-1301-3p, hsa-miR-769-3p, hsa-miR-5004-3p, hsa-miR-8086, hsa-miR-3200-3p,
hsa-miR-4520-5p, hsa-miR-6124, hsa-miR-1275, hsa-miR-3934-5p, hsa-miR-4277, hsa-miR-4451, hsa-miR-1182, hsa-miR-6881-3p, hsa-miR-4725-5p, hsa-miR-5087, hsa-miR-877-3p, hsa-miR-6506-5p, hsa-miR-548ae-3p, hsa-miR-516b-3p, hsa-miR-3161, hsa-miR-891a-3p, hsa-miR-421, hsa-miR-3136-5p, hsa-miR-6751-5p, hsa-miR-6781-5p, hsa-miR-5010-5p, hsa-miR-6859-5p, hsa-miR-4282, hsa-miR-4536-5p, hsa-miR-5700,
hsa-miR-200a-5p, hsa-miR-3609, hsa-miR-590-3p, hsa-miR-6085, hsa-miR-6780a-5p, hsa-miR-6729-3p, hsa-miR-6779-3p, hsa-miR-5010-3p, hsa-miR-23a-3p, hsa-miR-548an, hsa-miR-4428, hsa-miR-1914-3p, hsa-miR-1268b, hsa-miR-651-5p, hsa-miR-3065-3p, hsa-miR-3529-3p, hsa-miR-6802-3p, hsa-miR-4489, hsa-miR-6889-3p, hsa-miR-7-5p, hsa-miR-4312, hsa-miR-3913-3p, hsa-miR-26b-5p, hsa-miR-1471, hsa-miR-5685,
hsa-miR-451a, hsa-miR-1267, hsa-miR-4421, hsa-miR-186-3p, hsa-miR-6848-5p, hsa-miR-6755-5p, hsa-miR-6739-3p, hsa-miR-4760-5p, hsa-let-7a-5p, hsa-miR-1271-3p, hsa-miR-7111-3p, hsa-miR-6848-3p, hsa-miR-513b-5p, hsa-miR-1237-3p, hsa-miR-654-5p, hsa-miR-10b-5p, hsa-miR-6501-5p, hsa-miR-202-5p, hsa-miR-6515-5p, hsa-miR-5007-5p, hsa-miR-762, hsa-miR-101-3p, hsa-miR-1255b-2-3p, hsa-miR-6858-5p, hsa-miR-1909-5p,
hsa-miR-3689f, hsa-miR-10a-3p, hsa-miR-513b-3p, hsa-miR-1587, hsa-miR-3201, hsa-miR-199a-5p, hsa-miR-4464, hsa-miR-517-5p, hsa-miR-3178, hsa-miR-4699-3p, hsa-miR-153-5p, hsa-miR-3169, hsa-miR-559, hsa-miR-3189-5p, hsa-miR-4477a, hsa-miR-1185-5p, hsa-miR-3186-5p, hsa-miR-558, hsa-miR-6813-5p, hsa-miR-548a-5p, hsa-miR-1203, hsa-miR-4524a-5p, hsa-miR-491-3p, hsa-miR-4769-3p, hsa-miR-5189-5p,
hsa-miR-4772-5p, hsa-miR-5581-5p, hsa-miR-25-5p, hsa-miR-4470, hsa-miR-30a-5p, hsa-miR-7160-5p, hsa-miR-4287, hsa-miR-4676-5p, hsa-miR-6790-3p, hsa-miR-4680-3p, hsa-miR-4258, hsa-miR-219b-3p, hsa-miR-670-3p, hsa-miR-3190-3p, hsa-miR-6499-3p, hsa-miR-6874-5p, hsa-miR-3174, hsa-miR-515-3p, hsa-let-7i-3p, hsa-miR-7704, hsa-miR-215-3p, hsa-miR-128-3p, hsa-miR-4778-5p, hsa-miR-4433a-3p, hsa-miR-495-5p,
hsa-miR-5586-5p, hsa-miR-4651, hsa-miR-6832-3p, hsa-miR-3144-5p, hsa-miR-3180-3p, hsa-miR-6513-3p, hsa-miR-2467-5p, hsa-miR-129-2-3p, hsa-miR-3682-5p, hsa-miR-4467, hsa-miR-1264, hsa-miR-939-5p, hsa-miR-8077, hsa-miR-8083, hsa-miR-5681a, hsa-miR-132-3p, hsa-miR-122b-3p, hsa-miR-217-5p, hsa-miR-671-5p, hsa-miR-6817-5p, hsa-miR-3978, hsa-miR-539-5p, hsa-miR-497-5p, hsa-miR-4262, hsa-miR-6841-5p,
hsa-miR-7108-3p, hsa-miR-576-3p, hsa-miR-670-5p, hsa-miR-1204, hsa-miR-6728-5p, hsa-miR-99a-5p, hsa-miR-3137, hsa-miR-26a-2-3p, hsa-miR-4659a-5p, hsa-miR-6861-5p, hsa-miR-3179, hsa-miR-6878-3p, hsa-miR-6772-5p, hsa-miR-122-3p, hsa-miR-4320, hsa-miR-6746-3p, hsa-miR-449c-5p, hsa-miR-544b, hsa-miR-5572, hsa-miR-4691-5p, hsa-miR-4708-3p, hsa-miR-4802-5p, hsa-miR-6891-3p, hsa-miR-4471, hsa-miR-570-5p,
hsa-miR-1269b, hsa-miR-16-2-3p, hsa-miR-516a-3p, hsa-miR-6861-3p, hsa-miR-627-5p, hsa-miR-3660, hsa-miR-219b-5p, hsa-miR-3186-3p, hsa-miR-3661, hsa-miR-4433b-5p, hsa-miR-4794, hsa-miR-1260b, hsa-miR-3663-5p, hsa-miR-4781-3p, hsa-miR-4505, hsa-miR-4272, hsa-miR-26a-1-3p, hsa-miR-500a-3p, hsa-miR-7156-3p, hsa-miR-4455, hsa-miR-4516, hsa-miR-4482-5p, hsa-miR-302a-3p, hsa-miR-3613-3p, hsa-miR-548e-3p,
hsa-miR-361-5p, hsa-miR-4650-3p, hsa-miR-1299, hsa-miR-3133, hsa-miR-6516-3p, hsa-miR-3919, hsa-miR-578, hsa-miR-4646-5p, hsa-miR-4647, hsa-miR-564, hsa-miR-1246, hsa-miR-3202, hsa-miR-4454, hsa-miR-6765-3p, hsa-miR-328-3p, hsa-miR-365a-3p, hsa-miR-6499-5p, hsa-miR-553, hsa-miR-1266-3p, hsa-miR-637, hsa-miR-6735-5p, hsa-miR-3165, hsa-miR-1270, hsa-miR-3158-5p, hsa-miR-520g-5p,
hsa-miR-374c-3p, hsa-miR-1269a, hsa-miR-649, hsa-miR-6773-3p, hsa-miR-4525, hsa-miR-3622b-5p, hsa-miR-4445-3p, hsa-miR-511-3p, hsa-miR-4288, hsa-miR-493-3p, hsa-miR-3157-5p, hsa-miR-6789-3p, hsa-miR-6792-5p, hsa-miR-4257, hsa-miR-6857-3p, hsa-miR-4474-5p, hsa-miR-5006-3p, hsa-miR-6808-5p, hsa-miR-30d-5p, hsa-miR-6507-5p, hsa-miR-3197, hsa-miR-4275, hsa-miR-155-3p, hsa-miR-203a-5p, hsa-miR-5688,
hsa-miR-6736-3p, hsa-miR-2116-3p, hsa-miR-1294, hsa-miR-25-3p, hsa-miR-488-3p, hsa-miR-3185, hsa-miR-3139, hsa-miR-606, hsa-miR-581, hsa-miR-5701, hsa-miR-4255, hsa-miR-519d-5p, hsa-miR-6860, hsa-miR-4645-5p, hsa-miR-1288-5p, hsa-miR-4762-5p, hsa-miR-513c-5p, hsa-miR-490-5p, hsa-miR-7114-3p, hsa-miR-125b-1-3p, hsa-miR-3138, hsa-miR-1252-5p, hsa-miR-4481, hsa-miR-6893-3p, hsa-miR-6855-3p,
hsa-miR-4684-3p, hsa-miR-7151-5p, hsa-miR-4774-3p, hsa-miR-8064, hsa-miR-34b-5p, hsa-miR-4433a-5p, hsa-miR-873-3p, hsa-miR-339-5p, hsa-miR-3664-5p, hsa-miR-92a-3p, hsa-miR-4713-3p, hsa-miR-6820-5p, hsa-miR-4713-5p, hsa-miR-601, hsa-miR-628-5p, hsa-miR-32-3p, hsa-miR-8060, hsa-miR-3672, hsa-miR-4753-3p, hsa-miR-642a-5p, hsa-miR-3150a-5p, hsa-miR-6724-5p, hsa-miR-3610, hsa-miR-4750-3p, hsa-miR-3655,
hsa-miR-526b-3p, hsa-miR-6086, hsa-miR-6829-3p, hsa-miR-6807-5p, hsa-miR-208a-3p, hsa-miR-3915, hsa-miR-17-5p, hsa-miR-345-3p, hsa-miR-4680-5p, hsa-miR-369-3p, hsa-miR-23a-5p, hsa-miR-3150a-3p, hsa-miR-4418, hsa-miR-579-3p, hsa-miR-887-3p, hsa-miR-106a-5p, hsa-miR-4712-5p, hsa-miR-552-3p, hsa-miR-194-5p, hsa-miR-132-5p, hsa-miR-6822-3p, hsa-miR-6881-5p, hsa-miR-6804-3p, hsa-miR-1236-3p, hsa-miR-4666a-3p,
hsa-miR-6840-3p, hsa-miR-6500-3p, hsa-miR-106b-5p, hsa-miR-5001-5p, hsa-miR-6853-5p, hsa-miR-4708-5p, hsa-miR-6892-5p, hsa-miR-3674, hsa-miR-1297, hsa-miR-6888-5p, hsa-miR-216a-3p, hsa-miR-5003-3p, hsa-miR-4633-5p, hsa-miR-4511, hsa-miR-3160-3p, hsa-miR-6792-3p, hsa-miR-4762-3p, hsa-miR-6730-5p, hsa-miR-509-3-5p, hsa-miR-4691-3p, hsa-miR-365b-5p, hsa-miR-375-3p, hsa-miR-6743-5p, hsa-miR-7157-5p, hsa-miR-9500,
hsa-miR-1243, hsa-miR-365a-5p, hsa-miR-23b-3p, hsa-miR-6720-5p, hsa-miR-4789-3p, hsa-miR-922, hsa-miR-423-5p, hsa-miR-503-5p, hsa-miR-4469, hsa-miR-138-2-3p, hsa-miR-92a-2-5p, hsa-miR-6764-5p, hsa-miR-147b-3p, hsa-miR-214-3p, hsa-miR-6826-5p, hsa-miR-6759-5p, hsa-miR-96-5p, hsa-miR-1266-5p, hsa-miR-4292, hsa-miR-6809-3p, hsa-miR-6878-5p, hsa-miR-548ad-5p, hsa-miR-4273, hsa-miR-6798-5p, hsa-miR-4740-5p,
hsa-miR-4722-3p, hsa-miR-1178-5p, hsa-miR-4723-5p, hsa-miR-18a-3p, hsa-miR-758-3p, hsa-miR-4539, hsa-miR-200c-5p, hsa-miR-1295b-5p, hsa-miR-181a-5p, hsa-miR-4462, hsa-miR-6073, hsa-miR-3151-3p, hsa-miR-299-3p, hsa-miR-3154, hsa-miR-520a-3p, hsa-miR-7154-3p, hsa-miR-2052, hsa-miR-6756-3p, hsa-miR-3620-3p, hsa-miR-4436b-3p, hsa-miR-944, hsa-miR-588, hsa-miR-4252, hsa-miR-885-3p, hsa-miR-1199-3p,
hsa-miR-4305, hsa-miR-18b-3p, hsa-miR-3922-5p, hsa-miR-518f-5p, hsa-miR-6841-3p, hsa-miR-449a, hsa-miR-602, hsa-miR-548o-5p, hsa-miR-548z, hsa-miR-214-5p, hsa-miR-181b-2-3p, hsa-miR-548am-5p, hsa-miR-301a-5p, hsa-miR-548ag, hsa-miR-548ar-5p, hsa-miR-890, hsa-miR-223-3p, hsa-miR-3940-5p, hsa-miR-503-3p, hsa-miR-610, hsa-miR-6794-3p, hsa-miR-522-3p, hsa-miR-6883-3p, hsa-miR-125a-3p, hsa-miR-203b-3p,
hsa-miR-664a-5p, hsa-miR-4423-3p, hsa-miR-196b-5p, hsa-miR-6768-3p, hsa-miR-4799-3p, hsa-miR-4761-5p, hsa-miR-6771-5p, hsa-miR-4519, hsa-miR-3157-3p, hsa-miR-4465, hsa-miR-7107-3p, hsa-miR-4745-5p, hsa-miR-187-5p, hsa-miR-4433b-3p, hsa-miR-6849-5p, hsa-miR-6865-5p, hsa-miR-4521, hsa-miR-6874-3p, hsa-miR-4524b-5p, hsa-miR-431-5p, hsa-miR-7112-5p, hsa-miR-6088, hsa-miR-548b-3p, hsa-miR-30d-3p, hsa-miR-3148,
hsa-miR-6880-3p, hsa-miR-1289, hsa-miR-6777-5p, hsa-miR-302d-3p, hsa-miR-638, hsa-miR-7155-3p, hsa-miR-103a-3p, hsa-miR-3192-3p, hsa-miR-34a-5p, hsa-miR-4717-3p, hsa-miR-6864-3p, hsa-miR-646, hsa-miR-5197-5p, hsa-miR-6838-5p, hsa-miR-153-3p, hsa-miR-548q, hsa-miR-5590-5p, hsa-miR-6081, hsa-miR-1273h-3p, hsa-miR-511-5p, hsa-miR-4767, hsa-miR-6745, hsa-miR-378d, hsa-miR-15a-3p, hsa-miR-3668,
hsa-miR-101-5p, hsa-miR-3688-5p, hsa-miR-6128, hsa-miR-4636, hsa-miR-1278, hsa-miR-148a-5p, hsa-miR-4666b, hsa-miR-4435, hsa-miR-6075, hsa-miR-1909-3p, hsa-miR-5739, hsa-miR-618, hsa-miR-8085, hsa-miR-6761-5p, hsa-miR-3126-5p, hsa-miR-548h-3p, hsa-miR-4260, hsa-miR-4520-3p, hsa-miR-1302, hsa-miR-6834-3p, hsa-miR-1197, hsa-miR-5197-3p, hsa-miR-4755-5p, hsa-miR-4701-3p, hsa-miR-1323,
hsa-miR-5787, hsa-miR-3130-3p, hsa-let-7c-3p, hsa-miR-8069, hsa-miR-7106-3p, hsa-miR-4757-5p, hsa-miR-6865-3p, hsa-miR-3122, hsa-miR-874-5p, hsa-miR-1200, hsa-miR-5579-3p, hsa-miR-215-5p, hsa-miR-556-3p, hsa-miR-4635, hsa-miR-510-5p, hsa-miR-3926, hsa-miR-7-1-3p, hsa-miR-6885-5p, hsa-miR-6775-3p, hsa-miR-141-3p, hsa-miR-4313, hsa-miR-5584-3p, hsa-miR-30e-5p, hsa-miR-4757-3p, hsa-miR-3671,
hsa-miR-4776-3p, hsa-miR-597-5p, hsa-miR-4782-5p, hsa-miR-612, hsa-miR-1263, hsa-miR-4659a-3p, hsa-miR-544a, hsa-miR-6508-5p, hsa-miR-3074-5p, hsa-miR-6847-5p, hsa-miR-1245b-3p, hsa-miR-3155b, hsa-miR-449b-3p, hsa-miR-4427, hsa-miR-577, hsa-miR-1910-3p, hsa-miR-5704, hsa-miR-4672, hsa-miR-4253, hsa-miR-921, hsa-miR-576-5p, hsa-miR-548ak, hsa-miR-380-5p
